# MP_ABNORMAL_OSTEOCYTE_MORPHOLOGY

Organism: Mus musculus
Source: MSigDB 2026.2.Mm, Mammalian Phenotype Ontology

any structural anomaly of a mature osteoblast that has become embedded in the bone matrix (osteoid) in a small cavity called lacuna and that extends cytoplasmic (dendritic) processes away from the cell body toward other osteocytes and neighboring cells in small channels called canaliculi

Members (16):
- Col1a2 (collagen, type I, alpha 2)
- Sost (sclerostin)
- Naca (nascent polypeptide-associated complex alpha polypeptide)
- Cxxc5 (CXXC finger 5)
- Klf10 (Kruppel-like transcription factor 10)
- Ifngr1 (interferon gamma receptor 1)
- Dmp1 (dentin matrix protein 1)
- Col1a1 (collagen, type I, alpha 1)
- Lrp4 (low density lipoprotein receptor-related protein 4)
- Csf1 (colony stimulating factor 1 (macrophage))
- Gnptab (N-acetylglucosamine-1-phosphate transferase, alpha and beta subunits)
- Suco (SUN domain containing ossification factor)
- Csf1r (colony stimulating factor 1 receptor)
- Notch3 (notch 3)
- Fndc5 (fibronectin type III domain containing 5)
- Gja1 (gap junction protein, alpha 1)

Exact source: MP:0008753
